Organism: Homo sapiens
Source: Harmonizome dataset Allen Brain Atlas Prenatal Human Brain Tissue Gene Expression Profiles
Set type: tissue
Association: gene-tissue associations by differential expression of gene across tissues
Measurement: gene expression by microarray

High expression (1639):
KBTBD7, ABHD17B, ACAD10, ZNF317, FRMPD3, SCAF4, XDH, DEDD, UCP2, CLIP2, CATSPER4, PRXL2A, VHL, EP300, RNF123, SGPP1, OSBPL10, ANKRD50, LINC02870, PLCG1, NICN1, AGO4, REPS1, BTBD2, KDM1A,
KIAA1614, CLTCL1, HNRNPAB, TNFRSF21, SLC20A1, STRADA, TMEM253, RAB2B, OR4F21, LOC400750, STEEP1, CABP4, OS9, RPN2, TCP1, RPAP1, IL13, MRGBP, TRAFD1, ADAT1, NCLN, PTPN23, HCFC1, RCAN1, RNF24,
TRAPPC12, MTUS1, WDR70, SORCS2, NIPA2, HIPK3, PICALM, DIABLO, SPCS1, NDUFS2, ACTR3BP2, ALG9, ELAVL3, GTF2E2, LUC7L, IMMT, IST1, TTF1, HGSNAT, ATG4B, VANGL2, DOP1B, LRCH3, EXOC7, NSDHL,
EIF2B4, PAF1, PCDHB7, SETSIP, TCP1P3, SEC16B, LOC729317, SMG9, MICU1, CLIP3, ADD1, SCAMP3, GDI1, TFIP11, SUN2, HARS2, ITSN1, NLRP2, MFHAS1, PRRC2A, USP10, SUGP2, RTL6, EPM2A, STARD3,
GPKOW, RASGRF1, TUBGCP2, AFDN, AP3B2, ZNF629, SMTN, EAF1, KCNK4, FAM114A2, SLC61A1, LSM14B, AP1M1, SCO1, GLOD4, HIRA, APC2, KLHL9, BCL9L, TMEM94, NIPSNAP1, LRRC3, TEX264, LRRC15, SRGAP1,
NDUFA10, SNRPA1, RRP12, FUS, VCP, SKIC2, PIK3CB, ANKRD34A, FOXG1, NISCH, EP400, RLN3, MAP1LC3C, WAC-AS1, KRTAP27-1, RNASEH1, SIN3B, CDC16, AP4B1, CHMP2A, AFG3L2, HNRNPA2B1, B3GNT2, SMARCA4, RNF32-DT,
GTF2F1, SEC24C, ZNF121, TACC2, PEX5, CTCF, CENPBD1P, CA9, LGALS8-AS1, PAK2, TAOK1, LINC00482, PA2G4, VARS1, GUSBP1, PSD, DDA1, FAM50A, SMARCAL1, DHX38, BCAS3, RTF1, FXR2, GNAQ, NAA40,
GAR1, CTTN, TUBGCP4, PPP1R7, SNAP25, CTNND2, ZKSCAN4, LOC646999, CAPN1, MRTO4, TBR1, GPD1L, HNRNPUL2, NCOR1P1, PSMC5, COQ4, ACTR5, RBM10, EPRS1, NF2, EWSR1, ACTR3B, NAPA, IK, SLC4A1AP,
NUP214, GOT2, NDEL1, RAB40B, MRM1, RCE1, ELAC2, CDC123, MTRES1, SLBP, SETP10, UBQLN4, SPG7, EIF4H, HNRNPKP3, AKR1B1, MLF2, NDP, NCOA6, CP, DNAJC5, TCEAL2, WBP11P1, DNAJC7, SF3B2,
SAP30BP, TOR1A, NCOR1, USF1, CEP63, MED12, GAK, GORASP2, SUPT7L, CSNK1E, PABPN1, CHMP7, LIN54, CCDC9, RNF138, MALSU1, S100A3, TMEM8B, SNAP47, ACOX3, C10orf55, IREB2, EIF4A1P4, PIP4K2B, MAGEF1,
DCAF5, PRUNE1, PDAP1, UGT3A1, LNX1, PCGF6, PIP4K2A, RXYLT1, LRRFIP2, TWNK, GFPT1, SPG21, GLRA2, PSMD11, EXOSC7, FHL1, ADAM6, EIF2B1, SH3BP5L, GALNT8, PWP2, LINC01128, ACSS2, RTL8A, C1orf87,
CPNE1, RPL7L1, FH, RUSC1, CNOT12, KARS1, SAFB, RAB40C, RAB5B, STXBP1, ZNRF1, FLJ21408, PITRM1, SLC39A7, NAG18, AKAP8L, LRRTM2, SMPD1, NSUN2, EPHB2, MACO1, FBH1, RTN1, CCKBR, COPG1,
SARS1, MSTO1, WDR31, SMS, MAPT, POU6F1, DBNL, DDX24, ACTR1A, MINPP1, DRC4, HLCS, VPS26B, ATCAY, CHST10, PLAC1, PMPCA, SGCB, PSMA5, CTNNBL1, LRRC8A, LOC728024, NDUFAF6, TXNRD1, PML,
ARMC7, ZNF428, WDR82, TOP2B, SLC38A7, CORO1B, CEP68, CAPRIN1, SMARCB1, WDR48, CMTR1, CICP22, DIP2A, MAP7D1, PSPC1, ISY1, NOP2, RNF8, MOCS3, GTF2IRD1, MANBA, CCDC169, RBM6, ABCF1, NR2F2-AS1,
LCMT2, NUDC, LOC100133211, DPYSL3, SUGP1, GPR146, NOC4L, EXD2, PREP, FICD, GPATCH3, SLC25A52, SEMA4A, SELENON, KRT33B, MTOR, ATP6AP1, SHTN1, USP19, SRM, MADD, KRT31, TAOK3, CNDP2, ZNF473CR,
MAN1B1, MAGEA2, MFAP3, SEC16A, GPAT4, APMAP, FAM171A2, SPEN, ARHGEF10L, CD2BP2, CFL1P1, LOC90784, ESS2, YEATS2, EIF4A1P6, ZNF827, ACSL1, CUL1, MTMR3, RTF2, ELOC, SLC35C1, CHPF, PPP2R2D, TIMM44,
CFAP20, OSBPL2, UBN1, HSDL1, KANSL2, ABHD2, INTS12, ADD2, DDX5, GBE1, ABCD2, KAT5, ATP6V1E1, ATAT1, ARPC5, C9orf78, CAMK1G, USP5, SNW1, NXF1, USP29, MAN2B2, VAC14, ZFYVE27, NAIP,
SRP68, RRP1, LY6G5B, MACROH2A2, EIF4A1, AHSA1, STAU1, IMP3, TXNRD2, GRIPAP1, PGBD5, PSMD6, ZNF622, USP11, KCTD10, XPO6, NCAM1, DNAJA3, RNH1, TERF2, CEP72, IWS1, DDX56, LOC154761, HYPK,
SETMAR, RRAGA, PCYT1B, SURF6, LINC01003, MRPS30, FZD4, APBA2, LOC644563, BAZ2A, FUBP1, LOC100288893, IL17RD, ZNF155, MARCKSL1, AMER2, ZNF275, FAM161B, EPS15L1, SRR, RAC1, CLK2, ATP13A1, VMA22, IRS2,
DOHH, CELF1, ARFGAP3, ERICH1, MRRF, CLASRP, MAEA, AKIRIN2, PSMD3, RRS1, ZNF34, SELE, KIF3C, VPS45, IL1RAPL1, LRRC8E, LONP1, NEDD9, ERCC5, ZRSR2, SLC25A51, GPC2, KSR1, ADISSP, VSTM2L,
TP53BP1, SAMHD1, AKT1, CYP2C8, ZDHHC18, DAGLB, PRPSAP2, TTI1, PODXL2, NCBP3, GPATCH1, CRMP1, CRACD, PATL2, SARAF, ATXN2, HAUS7, ATP2A1, UBE2R2, WDR59, FLYWCH1, PPP2R5D, AFF3, HSP90AB1, NCAN,
OR2A4, C17orf100, METTL9, IARS1, NIPA1, RAB4B, SRPRB, INTS11, CRKL, TSFM, NTMT1, PPME1, BICD2, ELP3, KDM6B, GTF3C6, QDPR, OR4C11, BYSL, COG8, MRPL4, VPS33B, SDHA, RRP1B, USP20,
LUZP1, PRR14, TUBB, GLYATL2, HABP4, DMTN, LRFN1, CLCN7, UBE2Q1, COG1, IL19, LIMCH1, DDX19B, PBDC1, GJC1, SOX4, SEMA3F, VPS16, PIP5K1C, CYP21A2, DNAJC17, COQ3, POGK, LINC01001, SLC12A3,
METTL3, SCYL1, ZFP62, B4GALT4, SERTAD2, ELMO2, UBA1, ARFGEF3, UBE2QL1, MAPK9, NAA60, PMS2P4, IL6, ZNF506, RTL9, TCF25, SLC35B3, ENOX1, CRAT, SRSF5, STIP1, UBE2L6, PDPK1, MPND, PMS2,
MAMLD1, PI4KB, ZNF562, RAP1A, LOC401357, SRP54, ALKBH5, APLP1, BRPF1, PIANP, DGUOK, DUSP4, NSFL1C, ZKSCAN3, CRYBB2P1, PPA2, GTPBP4, C3orf22, TET2, JAKMIP2, TMEM192, ZGPAT, MEN1, GBF1, TMEM131,
LYPLA2P1, NXNL2, LEO1, ATAD3A, ESD, KLF2, ZNF609, SETD5, EID2, BRD3, ERI3, MTFR1L, LOC284242, SMAP2, CRAMP1, ANO4, MED25, FAF1, DTX3, DPYSL2, AP1B1, ADAMTS7, HIVEP2, MGC2889, WNT6,
RANBP3, RUVBL1, RAD54L2, GTF3C2, RRN3P3, ADRM1, TIMM22, ZNF653, CASP2, SRSF4, RAE1, PAK1, TRRAP, GMEB2, DCAF1, POR, ADGRF3, ITGA9, CLDN1, RDH13, MPV17, LINC01000, PRR3, FSAF1, RNASEK,
PRMT5, ERAL1, CCDC137, WNK2, PPP1R18, JMJD7, ZNF282, TMEM44, ZNF174, NARS1, HPS6, MED16, VPS53, IDH3B, LOC494141, PLXNA2, ZNF182, NOL4L, TM2D2, ZNF346, CLMP, LOC729603, CLPTM1, HECW1, LMAN2L,
MYD88, WARS1, RNF214, GSDME, SNTN, EIF2B5, AATF, PPP2R1A, CLVS1, NOAZFP, RPL14, PANK2, R3HCC1L, ELMO1, HSD17B7P2, BCR, MAP4K4, KLHL22, SLC39A3, MORC2-AS1, APBB3, BRME1, CHST12, TAPT1, LOC284825,
RBM26, PRPF19, PRRC1, BRD1, VMA12, UBQLNL, RBM5, ATP5F1B, DHX30, CHMP4A, LYPLA2, CYP20A1, RAB1A, GNB1, ACP2, AVL9, ZMYM3, NDRG1, DTX2P1-UPK3BP1-PMS2P11, DNAJB5, NOMO2, CDC37, MARK4, NUDT10, VPS39,
TECTA, OR2L8, LAGE3, POLR1E, ZFYVE19, ZNF8, SYNDIG1, ELMOD1, RIN3, ATIC, SKP1, ANKEF1, GSPT1, ZSWIM7, PNPLA7, ATP6V1B2, PTOV1, SEC61A2, ZNF106, SEMA4C, PGBD1, PCDHB13, PIAS4, LOC344382, TMEM135,
CTDP1, USP22, AMACR, LOC100133150, PNMA1, NLGN2, WNK3, SPTAN1, HNRNPD, PRPF31, SEC61G, IMPG2, DBR1, CARM1, FHL2, IFT52, TPM3P9, PPP5C, KMT2C, RRAS2, PEMT, CNOT2, INPP5E, ATP6V0C, FIZ1,
GTF2A2, USP7, CASTOR3P, FYN, EIF2AK1, HEATR3, LINC00526, ILF3, AIFM1, PIK3CD, OR4D5, ROGDI, RALB, DDX41, ACOX1, LDB1, MAGEH1, COLGALT2, PIGL, ZNF786, PPIEL, PABPC4, TFG, ADAMTS14, CNDP1,
UPF3B, CNOT4, AFG3L1P, ABL1, MIDN, DDX23, PCIF1, RDH11, ZFPL1, LSS, KIF7, NHLRC1, PLPPR3, ARHGDIA, NCDN, DEPDC5, KLHL20, DDX49, ISCU, RNPEP, FOXD2-AS1, BIN3, SLC9A8, BRD9, HJV,
RTL8C, PSMC1P4, ATP5F1C, IGSF3, RNF40, PSMD2, DMAP1, PCBP1, TCAP, SH3GL1, ELOVL5, POLR2B, TMEM121B, GFOD3P, SCARB2, ZBTB11-AS1, ATN1, PTGES3, ASAP1, ZNF57, ALDH18A1, ROBO1, IGF2BP3, PTPN18, YWHAB,
NSD1, IGSF8, PSMC3, NAV2, LCLAT1, IMPDH1, CABLES2, RNF145, LOC148413, SNRK, STUM, RPS26, FOXA2, TCEANC, RRN3, ZZEF1, ARSK, NEURL4, AP2B1, HECW2, ENDOG, POLR1A, AACS, ASB8, TINF2,
GARS1, EEFSEC, DPYSL4, GOSR1, RBM48, TOX, SHKBP1, SREBF2, VIPAS39, MTX1, TTC28, NFATC2IP, KLHL23, ALKBH3, CLK3, HDGFL2, FBXW2, ARHGEF11, CYB5B, XPO5, ST3GAL3, TCERG1L, TRPC5, RPRM, RHNO1,
PCMT1, ATP5F1A, TECPR1, RMC1, MAGEA9, H2BW2, MED8, TUBGCP5, PICK1, MRPS6, B4GALNT1, HERC1, KRTAP3-2, TIAM2, ERCC3, SYTL5, FRMD4B, SEC13, ARSA, PSAP, CLPTM1L, TRAPPC1, DAP, MGAT2, WDR45B,
NHEJ1, ME3, FAM193A, KDM5D, HIP1R, PTPRN, NNT, B3GAT3, POLR3G, SCNN1G, MARS1, ANKZF1, KBTBD2, TOP1, LPCAT3, TMEFF1, RALY, B3GAT1, UTP6, LOC645181, KAT14, GTF2B, SLC39A6, LOC100294391, MFAP1,
PSMD7, STIM2, ZNF713, RPUSD4, AMZ2, SEPTIN5, CKAP5, HEMK1, GNA11, CLK2P1, GPS1, XRN2, PGBD4, LPCAT1, RMND5B, SSH1, QRICH1, KLKB1, MMAA, ST6GALNAC4, ZDHHC3, ATP6V1H, PRSS23, DCAF15, YJU2,
KMT2B, CSNK2B, PTCD1, ACTB, SLC35F6, TMEM185A, PSMF1, FAM89B, SMAD4, ZNF585A, KMT5B, ZNF605, ANKS3, LARGE1, EHMT1, ARFGEF1, DDX39B, TRPC4AP, CFL1, USP21, TWF2, MRFAP1L1, MSANTD4, HERC2, DUS2,
BCAR1, TRIM44, IQCE, LOC100133920, ZNF792, FHOD3, CAPZB, EPHB1, GLE1, TAS2R14, WDR6, DVL3, TBC1D22A-AS1, ZFYVE1, DLST, MEIS3, PXDNL, ATAD3B, CSTPP1, BRD2, GMPPA, LINC01102, TCAF2, RRAGD, LINC02210,
DHX29, ANAPC7, TSSC4, GABARAP, ITFG1, RNF20, CAPZA3, GSS, LMO4, CSRP2, FIBP, SLC9B2, MYO18A, CRSP8P, CCDC92, BTRC, NT5C2, CDK5RAP1, CLCN4, ACADS, CDK19, PBRM1, ATF7IP, KRI1, ADCK1,
RNF5, PSMG3-AS1, HEXD, EGLN1, TMCO6, KRTAP10-1, HOXA11, RNF25, H1-6, LOC253842, MGAT4B, HSD17B7, ADAR, ARMC1, PTCHD4, UBAC2, C3orf62, KRT33A, FNIP2, EARS2, MYO1D, TERF2IP, UBE2E1, RND1, ZC3H13,
FBXO7, EIF3C, LDHAL6A, AKAP11, LETMD1, LOC100294033, ZNF513, IFFO1, RBM14, PPP1R37, ATG2A, NGDN, UBL7, EXOC6, SEPHS1P1, PCDHB8, CPNE8, KANSL3, SRC, SPATA2, PADI6, TAF1C, ASH2L, NADSYN1, METTL24,
LOC283788, CHERP, MYOM2, LOC346329, ADCY8, ZNF408, CLTA, PRKAB1, PSPN, PPP1R14C, TELO2, ERCC2, LYAR, MAPK12, DPP6, BPHL, SLC66A1, PAFAH1B3, LOC100287590, ZMAT2, CNOT11, YIPF3, CCM2, MRPL18, MED7,
TCERG1, TBCD, TUG1, USP48, C15orf40, FAM20C, TBC1D25, MED1, SLC25A4, ZNF542P, PTPN9, ENC1, RRN3P1, MORF4L2, WDR24, DBN1, FGF16, C6orf136, GON4L, CYB5R1, CYBC1, TKFC, PBX1, ZYX, KAT6B,
LOC728533, RBM34, IL1RAP, EXTL3, AKR1B10P1, PBOV1, CYP7B1, GSTM2, OVCA2, SOX11, CKB, PHACTR4, TAF5, UBLCP1, KDM1B, CACNG7, ARFGAP2, CCDC183, SPAM1, EFL1, ARL2BP, STK24, MKNK1, PHF14, FDXACB1,
ODAD3, GRIN2C, BCL7B, CTBP2P5, ADPRM, ACIN1, CHFR, STX4, PFKL, RBM45, DSCAM, VDAC3, VDAC1P1, ZNF462, HECTD1, FMNL1, EMC8, HAGH, MRPL24, MMADHC, PMS2P3, AKR1C3, FBXO21, DIRAS1, ZBTB17,
DAPK1, AURKC, CEP131, TSPAN13, KDM4B, LRRC27, ZNF727, COPE, DNAAF5, BRF2, LAIR1, DSTNP3, DCAF8, DYNC1I2P1, WDR33, PSEN1, PXMP4, TSC1, MOSPD3, PEDS1-UBE2V1, NKPD1, TALDO1, ZNF589, LOC100130285, BLMH,
DECR2, RNF185, TAGLN3, ZFP14, TMEM182, DLGAP4, SLC25A1, RUVBL2, EDC3, UBAP2, KPNB1, RFLNA, LRWD1, ATF4, RRAGC, RNFT2, GTF3C1, PREB, TTBK1, MVD, FAM110A, MED22, AKR1A1, COPS7A, FDFT1,
MFSD6, H2BW4P, ARHGEF9, GADL1, ACD, MED18, AKAP8, INO80B, PLEKHO1, SETDB1, PEPD, ZFAND5, GPM6A, STAT5B, RHBDD2, ZBTB24, NTN4, LOC643438, NUP160, SUCLG1, PTPN1, CATSPER2, PPP1R13B, KRT13, CDR2L,
ARHGDIB, OR6T1, IP6K2, BIRC6, MORN3, AGO2, PSMB6, CEP170P1, ATRN, TSPAN14, TKT, BLOC1S4, XPNPEP3, RABGGTA, NCOA4, RBM15B, NCAM1-AS1, SART1, RALYL, CHAMP1, DCTN1, BDNF-AS, MAPK8IP2, ANAPC2, PITHD1,
EFCAB6, C1orf216, NDUFAF3, PSMD4, PRPF6, DUSP14, ARIH2, KBTBD4, PHRF1, LYPD6, RPUSD2, ME2, SPCS2, KAT8, TUBG2, VLDLR-AS1, FLRT1, CROCCP2, ATP6V0D1, TCP11, SLC35B2, MRPL38, PROM2, NSD3, EHMT2,
LOC440461, HSPA5, SFXN3, NADK, GALNS, CRYZL1, LRRFIP1, SF3A1, JRK, ZNF514, SDHB, SNX25, FRG1BP, LASP1, DOLPP1, METAP1, MGC16142, ODC1, F8A1, PYGO2, AMIGO3, UBE2M, HARBI1, ZFAND3, UTP14A,
ST7-AS1, CRK, DECR1, ABCA3, FYRD1, GSK3A, DCX, AKR1C1, TRAP1, ARHGEF18, EXO5, SPRR2D, CLN3, BLVRA, PRPSAP1, LRSAM1, FAM32A, STX3, TMEM43, GOLT1B, PNKP, LOC730234, PTGER2, SHB, BSN,
FASTKD3, RNF34, VILL, DNMT1, GTF3C5, PGAM1P8, SNUPN, CHD4, PGAM5, XRCC6P5, NLN, JRKL, DLL4, LRRTM1, TRIM36, TSPYL1, KDM5C, PSMC2, UBXN2A, TMSB4X, SOX12, PSMD13, BRMS1, PSMC1P9, PKNOX2,
BOD1L2, INTS5, VPS4A, WDR46, SSRP1, DHCR24, ASGR2, UBE2L3, FAIM2, SAFB2, IGF2R, ZPR1, SLC35E2B, MOB2, COTL1, GGA3, RBM19, ELL2, BCL9, PRR13, AP5Z1, ABR, HELZ, DYNC1H1, GNAO1-AS1,
ARRDC1, PGD, CAPNS1, C9orf85, GMDS, SBDS, ABHD8, PCBP4, HSPA1B, KIF2A, ANAPC5, DCTN3, PHF2, TRMT61B, LSG1, EXOC6B, SENP8, KRTAP26-1, CPA6, ARL8A, SEC23B, PPIL2, BECN1, GNAI3, ABHD18,
LOC729164, CNBD2, ZNF510, LOC100129321, HARS1, TMLHE, NSMCE3, PIGS, EFNA3, ARPC3P3, ASNS, DHRS1, API5, IDH3G, MCCC1, TNIP1, STRIP1, LINGO1, PHF21A, RAB11A, LOC401777, RBMXL1, SMYD5, ADSS2, ATP6V0A1,
ZNF808, DNAJC30, SIRT7, TOP3A, TMC2, SMARCC2, LOC284441, GRAMD1A, POU3F3, EPB41L3, PLCXD1, HUWE1, RBM8A, OGG1, PSORS1C1, CCT7, ZNF326, AUTS2, CELF3, NOP9, LOC100130700, STK32B, PTDSS2, NDUFS7, SEC61A1,
CSGALNACT2, GPHRB, OR56A5, VPS35L, ABCF2, ZFAND2B, DENND5A, CMC2, KCNA3, THAP11, COG4, ST6GAL1, ZNF558, ZDHHC9, NRBP2, C19orf53, MAPK8IP1, LOC642661, VEZT, MIEN1, SLC2A3, GABRA3, RNF5P1, FSCN2, ZNF490,
DAGLA, ZNF418, SOWAHB, SCAND1, DPP3, PDXDC2P, SIGLEC7, IQSEC3P3, KRT10, NAIF1, KDM2B, TADA2A, MDH2, ESRP1, LINC01061, C1QBP, RIOK1, CALN1, TANGO6, PDCD6IP, KLF17P1, COQ6, SCN4A, MTHFD1L, CFDP1,
RNF208, URM1, ZNF639, CREB3, LMTK3, TCEAL3, HOXA6, NUMA1, UBE2V2, TUBB3, TMEM203, UVRAG, NPR2, TUBB7P, MCF2L-AS1, NLRP12, KCNV1, RNF19B, SLC75A1, ZNF134, CARS1, CCL14, PUS1, AP1G1, FAM124A,
FAM90A12, PASK, EIF4A3, PDCD5, BTBD9, CCR2, ARF4, TBC1D22B, TRIM37, NEU1, ZSWIM4, EFTUD2, ICE1, POTEJ, TOM1, AIMP2, G6PD, CUL9, PART1, WBP1L, RBFA, C8orf82, PYGO1, AHCTF1, PID1,
PSMD8, LDOC1, CWC25, DLG5, TRIM28, ATPAF1, NSMCE1, JPT1, NANOGNB, TOP3B, MPRIP, PRCC, RNF10, IFT88

Set: lateral subdivision of area 9
